Organism: Homo sapiens
Source: Enrichr library DisGeNET
Set type: genes associated with a disease
Resource: https://www.disgenet.org

Genes (14):
- ACSL3 (acyl-CoA synthetase long chain family member 3)
- CD46 (CD46 molecule)
- CHAT (choline O-acetyltransferase)
- CPVL (carboxypeptidase vitellogenic like)
- CST3 (cystatin C)
- FCGR3A (Fc gamma receptor IIIa)
- ICAM1 (intercellular adhesion molecule 1)
- LSM2 (LSM2 homolog, U6 small nuclear RNA and mRNA degradation associated)
- MIR555 (microRNA 555)
- NECTIN2 (nectin cell adhesion molecule 2)
- NECTIN4 (nectin cell adhesion molecule 4)
- PVR (PVR cell adhesion molecule)
- TLR5 (toll like receptor 5)
- VHLL (VHL like)

Gene list: Poliomyelitis
